GO term: heme B biosynthetic process
Species: Aspergillus nidulans FGSC A4
Database: Gene Ontology annotations
Description: The chemical reactions and pathways resulting in the formation of heme B, a Fe(II) porphyrin complex readily isolated from the hemoglobin of beef blood, but also found in other proteins including other hemoglobins, myoglobins, cytochromes P-450, catalases, peroxidases as well as b type cytochromes.
Identifier: GO:0006785
Synonyms: haem B biosynthesis; haem B biosynthetic process; heme B anabolism; heme B biosynthesis; heme B formation; heme B synthesis
Parent terms: is a heme biosynthetic process
Aspect: biological process
Evidence codes: IEA electronic annotation

Genes annotated directly (1):
- hem13 (coproporphyrinogen oxidase): involved in, IEA
